deUFMylase activity
Caenorhabditis elegans, Gene Ontology annotations

A thiol-dependent isopeptidase activity that cleaves UFM1 from a target protein to which it is conjugated.

Identifier: GO:0071567
Synonyms: UFM1 hydrolase activity
Parent terms: is a cysteine-type peptidase activity; is a ubiquitin-like protein peptidase activity
Aspect: molecular function
Evidence codes: IBA biological aspect of ancestor; IDA direct assay; IEA electronic annotation

Genes annotated directly (1):
- odr-8 (Ufm1-specific protease): enables, IDA PMID:29251776; IBA; IEA
